# Anridia

Organism: Homo sapiens
Source: Harmonizome dataset DisGeNET Gene-Disease Associations
Set type: disease
Association: gene-disease associations curated from genetic association studies
Measurement: genetic association by data aggregation from genome-wide association and other genetic association studies

Genes (78):
ACP1, ADH7, ALDH1A1, APOB, ARSD, ATP2A2, BCR, BRCA2, BTRC, CAT, CCL3, CHN1, COL25A1, CTNNB1, CXCL8, CYP1B1, DCPS, DIS3L2, DLST, DLX5, DLX6, EGF, ELP4, EPS15L1, FAM111A,
FGF2, FH, FOXC1, FOXD3, FOXE3, GPC3, GPR143, GPT, HRAS, ITPR1, KIF1B, KIF21A, KRT12, LDHD, LGR4, MAFB, MAX, MDH2, MTOR, NOTCH1, NR2E1, NRAS, OCA2, OTX2, PAX2,
PAX3, PAX6, PHF21A, PITX2, PORCN, POU6F2, RASSF7, REST, RET, SDHA, SDHAF2, SDHB, SDHC, SDHD, SEM1, SERPINB1, SIX6, SLC25A11, SLURP1, TMEM127, TP63, TRIM28, TRIM44, TRIP13, VEGFA,
VHL, WNT10B, WT1

Link: https://www.disgenet.org/browser/0/1/0/C0003076
